Gene group: Protein phosphatase 6 regulatory subunits (PPP6R)
Species: Homo sapiens
Database: HGNC gene groups
Description: PPP6R subunits direct the substrate specificity of the protein phosphatase 6 catalytic (PPP6C) subunit.
Identifier: HGNC group 699

Members (6):
- ANKRD44 (ankyrin repeat domain 44)
- ANKRD28 (ankyrin repeat domain 28)
- PPP6R2 (protein phosphatase 6 regulatory subunit 2)
- ANKRD52 (ankyrin repeat domain 52)
- PPP6R3 (protein phosphatase 6 regulatory subunit 3)
- PPP6R1 (protein phosphatase 6 regulatory subunit 1)
